Organism: Caenorhabditis elegans
Source: WormBase phenotype annotations

Genes whose perturbation gives this phenotype (1):
- sas-6: (RNAi) WBPaper00024912

Further genes annotated to more specific terms (27):
F10E9.11, tba-2, epg-2, air-1, spd-2, tpxl-1, mdf-2, spd-5, tba-1, dnj-12, ran-1, zyg-9, ran-3, sas-5, zyg-1, sas-2, tbg-1, pfd-3, dhc-1, K07C11.11, K07C11.12, gip-1, lmn-1, pck-2, sas-1,
sas-4, sur-6

Phenotype: spindle assembly defective
Cells exhibit defects in the aggregation, arrangement and bonding together of a set of components to form the spindle, the array of microtubules and associated molecules that serves to move duplicated chromosomes apart.
Identifier: WBPhenotype:0002415
Parent terms: is a spindle variant
Child terms with annotated genes: spindle assembly defective early emb (28)
